Organism: Homo sapiens
Source: Enrichr library ARCHS4 TFs Coexp
Set type: genes whose expression correlates most with the named gene across public RNA-seq samples
Resource: http://amp.pharm.mssm.edu/archs4

Genes (299):
TP53, MARK2, TRIM26, APOBEC3F, PGAM5, NUP210, PRMT2IP, FOXO6, NUDT19, SIRPG, ZC3HAV1, COQ8B, PAPOLG, RP4-635E18.9, EAF1, SYNC, PDS5B, SERINC5, PACS1, CDV3, KDM2B, ARID2, MIER1, RAB33B, BRD2,
UBA6, C1orf56, EXOSC6, FAM171B, HCFC1, CCDC9, MKI67, TMEM209, RAP2B, NUP50, PCNX3, PROSER3, MYBBP1A, SYMPK, PTBP2, USP22, FBXO46, SEC22B, RINL, ARPC4, BROX, SRPRB, ALYREF, SPMIP5, ZAN,
CAPN15, SF1, BICRA, TDRD1, MEIOC, NHSL1, PHACTR2, REEP3, TSC22D2, RREB1, SLX4IP, ANKRD10, MEX3D, SRSF3, MAPK1IP1L, SET, ETNK1, RAD52, LMNB1, DNAJC3, BAG4, SAR1A, DAAM1, GIGYF1, ZC3H18,
LETM1, SNRPEP10, PPP1CB, RBM15B, CARD8, CTBP1, ARF6, ANKRD13C, EIF1AD, NUP62, EIF4E, H4C10P, ADAM19, INTS1, KPNA6, ING1, PHKG1, EIF4BP8, EP300, MIDEAS, EIF2S3, IRF4, LCLAT1, WDR43, RASSF3,
CASP2, RP11-330C7.3, FNIP1, RBM26, EYA3, SRSF6, SMU1, MSANTD4, TLE3, SRRT, TGIF2, PTEN, WDR64, DDAH1, PA2G4P1, INCENP, FUBP1, AQR, RP11-391L3.5, RP3-449O17.1, KDM2A, VWA7, RP5-966M1.7, HLA-F, BCL10,
TMTC3, XKR3, CACUL1, SETD1B, NKX2-1, RP11-274B21.2, XRRA1, C6orf62, PGGT1B, THUMPD1, SRCAP, BNIP2, SKIL, HARBI1, ELOA3BP, UBE4A, SETD1A, ZDHHC2, DHDDS, SPEN, TBL1XR1, ZNF646, THAP5, AZIN1, TRIM59,
ZMYND8, LEF1, BMS1P16, SLC48A1, RP11-291L22.9, TMED4, CARM1, NUP43, KMT2B, PRR12, EP400, FAM76A, CNOT9, SRRM2, FRMD8, POU2AF1, CARMIL1, AL672296.1, MTPAP, SUGT1P3, CSNK2A2, RAP2C, CEP95, LYSMD1, PRPF39,
CSNK1A1, FBRS, TASOR, PELP1, API5, EDEM1, TCF7L2, TMEM41B, DNAJA2, ZNF568, RIOX1, KMT2D, MDM4, DHX33, ZFX, SLC30A7, C2orf69, SYNJ2BP, HNRNPH1, HNRNPU, BCOR, TSPYL1, PRPS2, RP11-490K7.4, RIN2,
POM121, MIR1915HG, TOR1AIP2, DIDO1, TRRAP, ARID1B, TMEM33, ANP32E, R3HDM2, NUP155, DNAJC16, CREBBP, SKA2, MAK16, IMP4, CRIPTO, ZNF513, SPINDOC, PAN3, U2SURP, HNRNPL, NAA15, RP11-841C19.1, TNFRSF8, G3BP1,
PCNT, CARMIL2, IQCF3, XYLT2, SLC7A1, SOX11, DNMT3A, PPAN-P2RY11, PRRC2A, LARP1, ESPL1, POLR2D, KRT18P24, IAH1, GALNTL5, LSM12, NUMA1, ABCC13, TRIM35, TLK1, EIF4EP1, ANKRD40, PPP6R3, SP2, RP11-460G11.2,
QRICH1, TRIM33, POGZ, ZBTB44, AEBP2, LARP4B, CBX6, GTF2IP20, REXO1, TICRR, PER2, CDK11A, ADNP, ELOA2, RECQL5, TIAL1, THRAP3, DCUN1D1, PDCD4, CCNF, CTTN, SRGAP2, SLC39A11, RRP15, RP1-168P16.3,
GOLIM4, SIPA1L3, NECAP1P2, GPR78, MAML1, RP11-1018J11.1, ARID1A, POGLUT1, STRN3, AGO2, TXLNA, PAFAH1B2, RP11-797J4.1, FOXK1, UBTF, RAI1, WTAP, BAZ2A, PFAS, CAPZA1, ARHGAP1, CSK, HAUS8, CRYZL1

Gene list: ZC3H4 human tf ARCHS4 coexpression
